# THYMIDINE

Organism: Homo sapiens
Source: DGIdb

Targets (5):
- ABCC1 (ATP binding cassette subfamily C member 1 (ABCC1 blood group)): NCI
- CHEK1 (checkpoint kinase 1): NCI
- SLC28A1 (solute carrier family 28 member 1): NCI
- SLC28A2 (solute carrier family 28 member 2): NCI
- SLC2A1 (solute carrier family 2 member 1): NCI
